Q fever
Homo sapiens, Enrichr library Rare Diseases AutoRIF Gene Lists

Set type: genes associated with a disease
Resource: https://amp.pharm.mssm.edu/geneshot/

Genes (259):
ABL2 ADA ADAMTS13 ADM AFP AHR ALB ALDH2 ALOX15 AMT ANG APC APP ARC ASL BAD BAX BCR BECN1 BID BIRC5 BMAL1 BMF BOK BOLL
BTK C1QBP C3 C5 C6 C9 CA2 CALCA CAPS CARS1 CASP1 CASP3 CASP7 CCL13 CCL18 CCL2 CCL23 CCL5 CCL8 CCR7 CD14 CD19 CD2 CD274 CD28
CD38 CD4 CD40 CD44 CD47 CD58 CD63 CD68 CD69 CD80 CD83 CD86 CDC42 CFI CHAD CHIA CIC CLPS CLTC COIL CORIN CORT COX18 CREBBP CRP
CXCL10 CXCL11 CXCL2 CXCL8 CXCL9 CXCR2 DERA DHFR DROSHA DSE DSP EEA1 EGR1 EGR2 F2 F3 FAU FCHO2 FES FOS FOXP3 FRY GALE GCA GCG
GFAP GNAS GPI GPT HCK HLA-A HLA-B HLA-DMA HLA-DMB HLA-DRB1 HLA-G HOXB8 HP HSPD1 ICMT IDS IFNAR1 IFNG IL10 IL12B IL13 IL16 IL17C IL18 IL1A
IL1B IL1RN IL2 IL2RA IL4 INA INHA INVS ITCH ITGAM ITGAV ITGB3 KEAP1 KIT KY LAMP1 LAMP3 LAT LBP LCN2 LCT LGALS3 LNX1 LNX2 LOX
LYN M6PR MAF MAFF MAG MAK MAL MALL MAP1LC3B MAPK14 MARCKS MARCO MARS1 MIF MIP MMP1 MMP10 MMP19 MMP7 MMP9 MSC MSN MUSK MYD88 NAPB
NFKB2 NLRC5 NLRP3 NMI NOD1 NOD2 NOS2 NRL NSF NUMB OMP OSCAR OTC PALM PARVA PBK PDCD1 PDCD2 PDCD6 PER2 PI3 PIKFYVE POLE POLI POR
RAB24 RAB5A RAB7A RAC1 RAN RELA REN RHO RHOA RHOB RHOH RRH RTP4 SACS SARS1 SF1 SGK1 SLA SP4 SRC SRI ST20 STAR STAT1 STAT3
STRADA STS STX17 TANK TAP1 TAT TBP TECR TES TF TG TGFB1 TGFB2 TIRAP TLR1 TLR10 TLR2 TLR3 TLR4 TLR6 TLR8 TNF TOP2A TOX TPO
TSN UST VAMP7 VASP VDR VIL1 VPS29 VPS35 VWF
